KAT2A
Homo sapiens, Enrichr library Transcription Factor PPIs

Set type: proteins that physically interact with the named protein or belong to its complex

Genes (107):
- RBPJ (recombination signal binding protein for immunoglobulin kappa J region)
- IRF1 (interferon regulatory factor 1)
- TUBB (tubulin beta class I)
- MBIP (MAP3K12 binding inhibitory protein 1)
- SMAD3 (SMAD family member 3)
- E2F1 (E2F transcription factor 1)
- CTNNB1 (catenin beta 1)
- CTBP1 (C-terminal binding protein 1)
- CRX (cone-rod homeobox)
- CUL4A (cullin 4A)
- SUPT3H (SPT3 homolog, SAGA and STAGA complex component)
- RARA (retinoic acid receptor alpha)
- GATA2 (GATA binding protein 2)
- SGF29 (SAGA complex associated factor 29)
- SMAD2 (SMAD family member 2)
- SYDE1 (synapse defective Rho GTPase activating protein 1)
- MSH2 (mutS homolog 2)
- MAP3K7 (mitogen-activated protein kinase kinase kinase 7)
- MED17 (mediator complex subunit 17)
- SREBF1 (sterol regulatory element binding transcription factor 1)
- LDHA (lactate dehydrogenase A)
- TAF9 (TATA-box binding protein associated factor 9)
- ESRRA (estrogen related receptor alpha)
- COMMD1 (copper metabolism domain containing 1)
- TIRAP (TIR domain containing adaptor protein)
- TAF10 (TATA-box binding protein associated factor 10)
- RELA (RELA proto-oncogene, NF-kB subunit)
- PRKDC (protein kinase, DNA-activated, catalytic subunit)
- ESR1 (estrogen receptor 1)
- VHL (von Hippel-Lindau tumor suppressor)
- TADA2A (transcriptional adaptor 2A)
- EID1 (EP300 interacting inhibitor of differentiation 1)
- TAF3 (TATA-box binding protein associated factor 3)
- ACTL6A (actin like 6A)
- MAPK8IP3 (mitogen-activated protein kinase 8 interacting protein 3)
- CUL2 (cullin 2)
- TAF5L (TATA-box binding protein associated factor 5 like)
- BATF2 (basic leucine zipper ATF-like transcription factor 2)
- TAF5 (TATA-box binding protein associated factor 5)
- CREBBP (CREB binding lysine acetyltransferase)
- EP300 (EP300 lysine acetyltransferase)
- CEBPB (CCAAT enhancer binding protein beta)
- HSD11B2 (hydroxysteroid 11-beta dehydrogenase 2)
- CDK8 (cyclin dependent kinase 8)
- DDB1 (damage specific DNA binding protein 1)
- TCF3 (transcription factor 3)
- CDK2 (cyclin dependent kinase 2)
- ZNF148 (zinc finger protein 148)
- RAE1 (ribonucleic acid export 1)
- BRCA1 (BRCA1 DNA repair associated)
- MAX (MYC associated transcriptional regulator X)
- TACC2 (transforming acidic coiled-coil containing protein 2)
- H3C14 (H3 clustered histone 14)
- SF3B3 (splicing factor 3b subunit 3)
- YEATS2 (YEATS domain containing 2)
- KAT2B (lysine acetyltransferase 2B)
- PCBP2 (poly(rC) binding protein 2)
- ADAT3 (adenosine deaminase tRNA specific 3)
- SMAD5 (SMAD family member 5)
- TAF4 (TATA-box binding protein associated factor 4)
- RAD50 (RAD50 double strand break repair protein)
- SUPT7L (SPT7 like, STAGA complex subunit gamma)
- MED1 (mediator complex subunit 1)
- DR1 (down-regulator of transcription 1)
- H2AC20 (H2A clustered histone 20)
- SIRT1 (sirtuin 1)
- TRRAP (transformation/transcription domain associated protein)
- H2AX (H2A.X variant histone)
- TACC3 (transforming acidic coiled-coil containing protein 3)
- NOTCH1 (notch receptor 1)
- KRT2 (keratin 2)
- CCT3 (chaperonin containing TCP1 subunit 3)
- WDHD1 (WD repeat and HMG-box DNA binding protein 1)
- TP53 (tumor protein p53)
- ATXN7 (ataxin 7)
- MED16 (mediator complex subunit 16)
- ATXN7L3 (ataxin 7 like 3)
- TAF9B (TATA-box binding protein associated factor 9b)
- TAF6L (TATA-box binding protein associated factor 6 like)
- H3C1 (H3 clustered histone 1)
- H4C14 (H4 clustered histone 14)
- HDAC2 (histone deacetylase 2)
- USP22 (ubiquitin specific peptidase 22)
- SUMO1 (small ubiquitin like modifier 1)
- SMAD1 (SMAD family member 1)
- SIRT2 (sirtuin 2)
- IRF2 (interferon regulatory factor 2)
- TACC1 (transforming acidic coiled-coil containing protein 1)
- IRF7 (interferon regulatory factor 7)
- E2F4 (E2F transcription factor 4)
- TAF6 (TATA-box binding protein associated factor 6)
- H2BC21 (H2B clustered histone 21)
- DRAP1 (DR1 associated protein 1)
- H1-5 (H1.5 linker histone, cluster member)
- TADA1 (transcriptional adaptor 1)
- H4C1 (H4 clustered histone 1)
- XRCC5 (X-ray repair cross complementing 5)
- WDR5 (WD repeat domain 5)
- TAF2 (TATA-box binding protein associated factor 2)
- ENY2 (ENY2 transcription and export complex 2 subunit)
- UBC (ubiquitin C)
- SMAD9 (SMAD family member 9)
- TADA3 (transcriptional adaptor 3)
- DTL (denticleless E3 ubiquitin protein ligase adapter)
- HDGF (heparin binding growth factor)
- MYC (MYC proto-oncogene, bHLH transcription factor)
- XRCC6 (X-ray repair cross complementing 6)
